positive regulation of telomere maintenance
Homo sapiens, miEAA, miRPathDB GO Biological process mature

microRNAs (5):
hsa-miR-30a-5p, hsa-miR-200a-3p, hsa-miR-221-3p, hsa-miR-615-3p, hsa-miR-668-3p
